abnormal forelimb digit morphology
Xenopus tropicalis, Xenbase phenotype annotations

Any unspecified morphological anomaly of the forelimb digit, such as, for example, abnormal shape or colour.

Identifier: XPO:0102214
Synonyms: abnormal morphology of forelimb digit

Genes whose perturbation gives this phenotype (2):
- ift80 (intraflagellar transport 80): CRISPR PMID:34548398
- ift172 (intraflagellar transport 172): CRISPR PMID:34548398
